PMC2238877__F4
Homo sapiens, Harmonizome dataset PFOCR Pathway Figure Associations 2023

PharmGKB Irinotecan Pathway (Pathway Figure Optical Character Recognition, )

Study: PMC2238877
Link: https://pfocr.wikipathways.org/figures/PMC2238877__F4.html
Set type: pathway

Genes (10):
- ABCC2 (ATP binding cassette subfamily C member 2)
- NFKB1 (nuclear factor kappa B subunit 1)
- BCHE (butyrylcholinesterase)
- CES2 (carboxylesterase 2)
- CES1 (carboxylesterase 1)
- ABCB1 (ATP binding cassette subfamily B member 1)
- TOP1 (DNA topoisomerase I)
- ABCG2 (ATP binding cassette subfamily G member 2 (JR blood group))
- XRCC1 (X-ray repair cross complementing 1)
- TDP1 (tyrosyl-DNA phosphodiesterase 1)
